Organism: Candidozyma auris
Source: Gene Ontology annotations
Aspect: molecular function
Evidence codes: IEA electronic annotation

Genes annotated directly (1):
- CJI97_003855: enables, IEA

GO term: anthranilate phosphoribosyltransferase activity
Catalysis of the reaction: N-(5-phospho-beta-D-ribosyl)anthranilate + diphosphate = 5-phospho-alpha-D-ribose 1-diphosphate + anthranilate.
Identifier: GO:0004048
Parent terms: is a pentosyltransferase activity
